SCH-37370
Homo sapiens, Probes & Drugs

Targets (5):
- PTAFR (platelet activating factor receptor): antagonist; biochemical pActivity 6.2
- HRH1 (histamine receptor H1): biochemical pActivity 7.0
- FNTB (farnesyltransferase, CAAX box, subunit beta): biochemical pActivity 4.57
- FNTA (farnesyltransferase, CAAX box, subunit alpha): biochemical pActivity 4.57
- SLC6A15 (solute carrier family 6 member 15): cellular pActivity 4.26
